# lysine N-acetyltransferase activity, acting on acetyl phosphate as donor (GO:0004468)

Organism: Rattus norvegicus
Source: miEAA, GO Annotations indirect mature

microRNAs (1):
rno-miR-25-3p
